Organism: Homo sapiens
Source: Human Phenotype Ontology gene annotations

Genes with this phenotype in their diseases (3):
- ESCO2 (establishment of sister chromatid cohesion N-acetyltransferase 2): Juberg-Hayward Syndrome (OMIM:216100)
- ANAPC1 (anaphase promoting complex subunit 1): Rothmund-Thomson syndrome type 1 (ORPHA:221008, very rare)
- RECQL4 (RecQ like helicase 4): Rothmund-Thomson syndrome type 2 (ORPHA:221016, occasional)

Further genes annotated to more specific terms (50):
AFF3, ALDH3A2, ARID1B, ASXL1, ATR, B3GALT6, B3GAT3, B4GALT7, BMP1, CD96, CDC45, CHRNG, CHST3, CLCN3, COL1A1, COL27A1, COL5A1, COL5A2, CREBBP, DONSON, DVL1, EP300, ERCC1, ERI1, EXOC6B,
EXTL3, FLNA, FZD2, GPC6, GSC, IFITM5, KIF22, L1CAM, LMX1B, MAP3K7, NIPBL, NOG, NOTCH2, PPFIA3, PRKAR1A, RNU4ATAC, ROR2, SCARF2, SHOX, SKI, SLC39A13, SOX9, SRCAP, TBX15, WNT5A

Phenotype: Abnormality of the radial head
Identifier: HP:0003995
Synonyms: Deformity of radial heads
Parent terms: is a Abnormal morphology of the radius
Child terms with annotated genes: Dislocated radial head (50); Hypoplastic radial head (2)
